Transcription factor: PAX9 (paired box 9)
Species: Homo sapiens
Database: ChEA3 tissue library, fibroblast
Content: genes co-expressed with the factor in samples of this tissue

Co-expressed genes (300):
GPR15, VN1R46P, ARF4P4, RP11-480G7.2, RP11-708L7.9, SNRPE, YWHAQ, RP11-460N11.2, RP11-736N17.9, PTGES3, PIGF, GNG5, GTF2A2, GNG11, BZW1, DNAAF2, METTL5, H2AZ1, PYURF, PSMD10, RNF32, PPA2, BCAT1, VBP1, CNBP,
RPL23AP33, S100A10, RP11-493E3.1, P2RX5, CD70, COX11, CLIC5, STK17A, SNX3, PPA1, LYPLAL1, GGTA1P, GLRX3, IGFL2, FABP5P1, CD24P4, RP11-241F15.7, PFN2, SLC38A6, ARL4A, HNRNPH2, ITM2B, SESN1, ABI3, SSB,
PRMT6, RP11-208G20.2, KLF3, PDCD5, GABARAPL2, BP-21264C1.1, KL, S100A3, SRP9, PSMD14, PTGER1, LYPD2, TRAV32, RP11-1281K21.1, ADAM5, EID1, RP11-2A1.1, TSPAN3, IGKV1OR9-2, RP11-613H2.2, MRPL1, RAMAC, PNMA1, PSMA4, PAIP2,
RNASE1, KRT10, GALR3, CTC-308K20.3, AC128677.3, GPR15LG, AC006539.6, EPHX4, AK6, PPT2, TMEM244, TMEM178A, ARL15, CCDC90B, STMN1, EEF1E1, PSMA3, HSPE1-MOB4, RAB1A, CMC1, AASDHPPT, SERP1, UBE2D3, DPM1, HSPE1,
RP11-12J10.3, DPY19L2P5, CD59, PCDHB12, PRSS23, EMC4, MC4R, TCEAL8, CD58, GJB2, HSPE1P8, IL20RA, RP11-241F15.1, HOXB6, ARRDC1, ATP5MK, RARS1, XPA, MCAT, RP13-444K19.1, DCPH1, NDUFAF4, KLHDC9, BLOC1S2, ZNF706,
PSMB1, TUSC3, POLR2K, CALM2, ANXA3, PSMA2, CTD-2021K4.1, TRIAP1, NDUFAB1, NDUFC1, TSPAN12, TAF9, IZUMO4, SVIP, COX16, C19orf33, MCTS1, CARD16, TOMM5, MRFAP1L1, WNT16, LAMTOR5, SSBP1, AMZ2, SDCBP,
HBQ1, GLRX2, GTF3C6, MORN2, SLC35A4, UBLCP1, ABCG4, NDUFC2, SARAF, S100A16, MRPS26, ITGB3BP, CACYBP, PLS1, GSKIP, STRAP, METAP2, WDR18, TMEM230, SNRPG, NPSR1, RAP1B, CYC1, RP11-211G3.2, YIF1B,
TMEM126B, TRIM26BP, TMEM126A, NDUFB3, HMGB1, MADCAM1, RP11-484D2.3, SAP30, MRPS10, ZNF354A, SIX1, LRRC17, RALA, ISCA1P1, RP11-458I7.1, CRLS1, CTSE, GHITM, PPP1R14A, CCDC51, FKBP3, ZCRB1, ALKBH6, SF3B6, NAPRT,
MTRNR2L12, CDO1, NME7, SLC38A5, S100A6, PORCN, NHLRC1, LGALS3, TIMM23, AP3S1, KLHL13, CYP3A7, PSPHP1, VSNL1, MT1X, PCMT1, TMEM160, MPG, TM2D2, UBE2D1, HNRNPH1, MRPL34, DPY30, RP11-526D8.7, ARLN,
KCNMB3P1, COQ2, TSC22D1, SH3BGRL3, NDUFA5, IQCK, KCNK6, UCHL5, NDUFS8, CD9, ARF4, TM4SF1, AC017079.4, CCDC178, ZNHIT2, PSMD6, CDC37L1, SDF2L1, EXOSC4, FTSJ1, RP11-241F15.3, AP000351.3, ETFRF1, MINPP1, ERLEC1,
KCTD8, PSMG1, CST3, RP11-307N16.7, SELENOF, FUCA1, PNRC2, MORF4L2, ZFAND6, SPR, CICP22, CCDC112, TMEM205, MCUB, FBXL15, MTX2, LSM5, NAAA, INPP1, ANKRD20A9P, ARMC7, CD164, TXNDC17, LY96, ALG6,
TMEM70, TFG, KLHDC2, CETN3, UBE2E3, DND1P1, PIGH, DNAJA1, RAB18, HOXB2, CYB561D2, CDC123, RPS13, TIGAR, ZMYM5, FLYWCH2, CNIH3, KRABD1, MRPL55, GCSH, APOL5, ISCU, STRADB, SRP14, C10orf88
